Organism: Macaca mulatta
Source: Gene Ontology annotations
Aspect: molecular function
Further genes annotated only to more specific terms: 2160
Evidence codes: IEA electronic annotation

Genes annotated directly (3):
- NOD2 (nucleotide binding oligomerization domain containing 2): enables, IEA
- PLCD1 (phospholipase C delta 1): enables, IEA
- UCP1 (uncoupling protein 1): enables, IEA

GO term: anion binding
Binding to an anion, a charged atom or group of atoms with a net negative charge.
Identifier: GO:0043168
Parent terms: is a ion binding
Child terms with annotated genes: inositol hexakisphosphate binding (3); phosphatidylserine binding (44); UTP binding (1); ATP binding (1202); GTP binding (329); phosphatidylinositol-3,4,5-trisphosphate binding (34); FMN binding (13); phosphatidylinositol-5-phosphate binding (15); AMP binding (8); GMP binding (1); GDP binding (45); pyridoxal phosphate binding (53); cAMP binding (17); cGMP binding (12); thiamine pyrophosphate binding (9); phosphopantetheine binding (1); chloride ion binding (10); carboxylic acid binding (150); dGTP binding (1); phosphatidylinositol binding (105); ethanol binding (1); cyclic-di-GMP binding (1); lysophosphatidic acid binding (7); S-nitrosoglutathione binding (1); phosphate ion binding (6); sulfate binding (3); alkanesulfonate binding (1); glutathione binding (7); ADP binding (26); inositol 1,3,4,5 tetrakisphosphate binding (3); suramin binding (1); 3'-phosphoadenosine 5'-phosphosulfate binding (4); flavin adenine dinucleotide binding (81); 2',3'-cyclic GMP-AMP binding (2); fructose-6-phosphate binding (4); phosphatidylinositol-4-phosphate binding (24); phosphatidic acid binding (18); NADP+ binding (3); NADPH binding (12); NAD+ binding (18); NADH binding (4); inositol 1,4,5 trisphosphate binding (10); bicarbonate binding (1); ADP-D-ribose binding (2); coenzyme A binding (1); acyl-CoA binding (19); phosphatidylglycerol binding (13); ceramide 1-phosphate binding (5); riboflavin binding (1); phosphatidylinositol bisphosphate binding (98); enterobactin binding (2); Ac-Asp-Glu binding (1)
